Organism: Mus musculus
Source: TFLink, small- and large-scale evidence (part 3 of 3)

Targets, continued:
Prkar2a, Prkar2b, Prkca, Prkcd, Prkce, Prkcq, Prkd1, Prkd3, Prkg2, Prkrip1, Prl, Prl2c3, Prl6a1, Prl7a2, Prl8a9, Prlh, Prlr, Prm2, Prmt7, Prmt9, Proca1, Procr, Prodh, Prok2, Prokr1,
Prom1, Prom2, Prorp, Pros1, Proser1, Proser2, Prox2, Prpf3, Prpf31, Prpf38a, Prpf38b, Prpf4b, Prpf6, Prph2, Prpsap1, Prr11, Prr14, Prr14l, Prr15l, Prr19, Prr22, Prr23a1, Prr32, Prr5, Prrc2b,
Prrc2c, Prrg4, Prrt2, Prrt4, Prrx2, Prss1, Prss12, Prss16, Prss2, Prss28, Prss33, Prss34, Prss35, Prss36, Prss41, Prss44, Prss48, Prss51, Prss53, Prss56, Prss57, Prune2, Prxl2b, Psap, Psat1,
Psd2, Psd3, Psd4, Psen1, Psen2, Psg22, Psg25, Psg29, Psip1, Pskh1, Psma2, Psma4, Psma5, Psma6, Psma7, Psmc2, Psmc3, Psmc3ip, Psmc4, Psmd1, Psmd11, Psmd13, Psmd14, Psmd2, Psmd4,
Psmd5, Psmd6, Psmd7, Psmd9, Psme2, Psme3ip1, Psme4, Psmf1, Psmg3, Psors1c2, Ptbp1, Ptbp2, Ptbp3, Ptcd2, Ptch2, Ptgdr, Ptger4, Ptges, Ptges2, Ptges3, Ptgfr, Ptgir, Pth1r, Ptk2, Ptk2b,
Ptk7, Ptp4a1, Ptp4a2, Ptp4a3, Ptpa, Ptpn12, Ptpn18, Ptpn20, Ptpn21, Ptpn22, Ptpn23, Ptpn4, Ptprc, Ptprf, Ptprg, Ptprh, Ptprj, Ptprn, Ptprr, Ptpru, Ptprz1, Ptrhd1, Pum2, Purb, Pus1,
Pus3, Pus7, Pwwp2a, Pwwp3a, Pxt1, Pxylp1, Pycr1, Pycr2, Pygb, Pyroxd2, Pyurf, Pyy, Qdpr, Qpctl, Qrfp, Qrfprl, Qrich1, Qrich2, Qsox1, Qtman, R3hdm1, R3hdm2, R3hdm4, Rab11fip2, Rab14,
Rab17, Rab22a, Rab23, Rab26, Rab27b, Rab31, Rab34, Rab35, Rab37, Rab3b, Rab3d, Rab3gap1, Rab3gap2, Rab3il1, Rab40b, Rab40c, Rab43, Rab44, Rab4b, Rab5if, Rab6a, Rabep2, Rabgap1, Rabgap1l, Rabgef1,
Rabggtb, Rabl2, Rabl3, Rabl6, Rac1, Rac2, Racgap1, Rack1, Rad1, Rad18, Rad21l, Rad23a, Rad50, Rad51, Rad52, Rad9b, Radil, Rae1, Raet1e, Raf1, Rai1, Ralb, Ralgapa2, Ralgapb, Ralgds,
Ralgps2, Ramp1, Ramp2, Ranbp2, Ranbp6, Rap1a, Rap1gap2, Rapgef1, Rapgef3, Rapgef4, Rapgef6, Rapgefl1, Rara, Rarg, Rasa1, Rasa2, Rasal2, Rasal3, Rasd2, Rasgef1c, Rasgrp2, Rasgrp3, Rasgrp4, Rassf10, Raver2,
Rb1, Rb1cc1, Rbak, Rbbp5, Rbbp6, Rbbp7, Rbbp8, Rbck1, Rbfox2, Rbfox3, Rbis, Rbl1, Rbl2, Rbm14, Rbm15, Rbm17, Rbm19, Rbm20, Rbm25, Rbm26, Rbm28, Rbm3, Rbm33, Rbm38, Rbm39,
Rbm4, Rbm41, Rbm43, Rbm46, Rbm47, Rbm48, Rbm4b, Rbm5, Rbm6, Rbms1, Rbp2, Rbp3, Rbp7, Rbpj, Rbpjl, Rbpms, Rbsn, Rbx1, Rc3h1, Rc3h2, Rcan3, Rcbtb1, Rcbtb2, Rcc1, Rchy1,
Rcor3, Rcsd1, Rd3l, Rdh5, Rdh9, Rdx, Rec114, Rec8, Reck, Recql, Reep4, Reep6, Relch, Rell1, Rell2, Reln, Ren1, Rere, Resf1, Resp18, Rev1, Rev3l, Rex2, Rexo1, Rexo4,
Rexo5, Rfc2, Rffl, Rflna, Rfpl4b, Rft1, Rftn2, Rfx1, Rfx4, Rfxank, Rfxap, Rgl1, Rgl2, Rgmb, Rgr, Rgs10, Rgs11, Rgs12, Rgs13, Rgs14, Rgs22, Rgs6, Rgs7, Rgs9, Rhag,
Rhbdd2, Rhbdf1, Rhbdf2, Rhbdl1, Rhbdl2, Rhbdl3, Rheb, Rhobtb1, Rhobtb2, Rhod, Rhot1, Rhox10, Rhpn2, Ric1, Ric8a, Rif1, Rigi, Rimbp2, Rimkla, Rimklb, Rims1, Rin1, Ring1, Rint1, Riok2,
Riox1, Ripor2, Ripor3, Ripply2, Rit2, Rmc1, Rmdn3, Rmi2, Rmnd5a, Rmnd5b, Rnase6, Rnaseh2a, Rnasel, Rnd2, Rnf10, Rnf11, Rnf113a1, Rnf123, Rnf125, Rnf130, Rnf135, Rnf144b, Rnf146, Rnf151, Rnf157,
Rnf167, Rnf169, Rnf170, Rnf182, Rnf183, Rnf186, Rnf19a, Rnf19b, Rnf20, Rnf207, Rnf214, Rnf216, Rnf225, Rnf227, Rnf24, Rnf39, Rnf4, Rnf43, Rnf44, Rnf8, Rnft2, Rngtt, Rnls, Rnmt, Rnpep,
Rnpepl1, Robo3, Rogdi, Ror2, Rorc, Rp1, Rpa1, Rpain, Rpf1, Rpf2, Rpgrip1, Rph3a, Rph3al, Rpia, Rpl13a, Rpl21, Rpl22l1, Rpl23, Rpl23a, Rpl27, Rpl28, Rpl30, Rpl35, Rpl35a, Rpl41,
Rpl5, Rpl6, Rpl7a, Rpl7l1, Rpl9-ps6, Rpn1, Rpn2, Rpp40, Rprd1b, Rps12, Rps14, Rps18, Rps2, Rps20, Rps23, Rps23rg1, Rps26, Rps27, Rps3, Rps6ka1, Rps6ka3, Rps6ka6, Rps6kb1, Rps6kb2, Rps6kc1,
Rptor, Rragb, Rragc, Rragd, Rrbp1, Rreb1, Rrn3, Rrp1b, Rrp36, Rrp8, Rrp9, Rsad1, Rsad2, Rsbn1, Rskr, Rsl1, Rsph10b, Rsph4a, Rsph6a, Rspo1, Rspo2, Rspry1, Rsrc2, Rtbdn, Rtca,
Rtcb, Rtel1, Rtf2, Rtkn2, Rtl9, Rtn4, Rtn4rl2, Rufy1, Rufy2, Rufy3, Rundc3a, Rundc3b, Runx1t1, Runx2, Rusc1, Rusc2, Rusf1, Ruvbl2, Rwdd2b, Rwdd4a, Rxfp3, Rxrg, Rxylt1, Ryr1, Ryr3,
S100a1, S100a14, S100a3, S1pr2, S1pr4, Saa4, Sack1a, Sack1b, Sack1f, Sacs, Safb, Sag, Sall2, Samd12, Samd3, Samm50, Sanbr, Sap30bp, Sapcd1, Sapcd2, Sar1a, Sarnp, Sart1, Sart3, Sass6,
Satb1, Satb2, Saxo1, Saxo5, Sbf1, Sbf2, Sbno1, Sbsn, Sc5d, Scamp1, Scamp5, Scarb1, Sccpdh, Scd4, Scg3, Scgb1b27, Scgb1c1, Scgb2a2, Scgb3a2, Scimp, Scmh1, Scml4, Scn1b, Scn2a, Scn5a,
Scn8a, Scnm1, Scnn1g, Sco1, Scoc, Scp2, Scpep1, Scpppq1, Scrib, Scrn3, Scrt2, Scube3, Scx, Scyl1, Sdad1, Sdccag8, Sdf2, Sdf4, Sdha, Sdr16c5, Sdr16c6, Sdr42e1, Sdr9c7, Sds, Sec11a,
Sec11c, Sec14l1, Sec14l3, Sec14l4, Sec16a, Sec16b, Sec22a, Sec23a, Sec23b, Sec23ip, Sec24a, Sec24b, Sec24d, Sec31a, Sec31b, Sec61a1, Sec61a2, Sec61b, Sec61g, Sec62, Sec63, Secisbp2, Seh1l, Sel1l, Selenon,
Selenoo, Selenop, Selenot, Selenow, Sema3a, Sema3b, Sema3d, Sema3f, Sema4a, Sema4d, Sema5b, Sema6a, Sema6c, Senp1, Senp3, Senp5, Senp6, Senp7, Septin2, Septin3, Septin4, Septin7, Septin8, Septin9, Serac1,
Sergef, Serhl, Serinc2, Serp1, Serpina11, Serpina3a, Serpina3g, Serpina3k, Serpina3m, Serpinb1a, Serpinb2, Serpinb3d, Serpinb6d, Serpinb9g, Serpinc1, Serpine2, Serpinf1, Serpini2, Sertad1, Sertm1, Sesn1, Sesn2, Sestd1, Setd1b, Setd2,
Setd5, Setdb2, Setx, Sf3a1, Sf3b1, Sf3b3, Sf3b4, Sf3b6, Sfi1, Sfmbt1, Sfpq, Sfr1, Sfrp1, Sfswap, Sft2d1, Sfta2, Sfxn3, Sfxn5, Sgca, Sgcd, Sgcg, Sgcz, Sgk1, Sgk3, Sgms1,
Sgms2, Sgpl1, Sgsm1, Sgsm2, Sgsm3, Sh2b3, Sh2d2a, Sh2d4a, Sh2d4b, Sh2d6, Sh3bgrl2, Sh3bp1, Sh3bp5l, Sh3d19, Sh3gl2, Sh3gl3, Sh3glb1, Sh3glb2, Sh3pxd2b, Sh3tc1, Shank1, Shank2, Sharpin, Shbg, Shc1,
Shc2, Shcbp1, She, Shf, Shisa3, Shisa5, Shisal1, Shkbp1, Shmt1, Shmt2, Shroom3, Shroom4, Siah2, Siah3, Sidt2, Sigmar1, Sik2, Sik3, Sil1, Simc1, Sin3a, Sinhcaf, Sipa1l1, Sipa1l3, Sirt1,
Sirt2, Sirt3, Sirt4, Sirt5, Sirt7, Six1, Six2, Six6, Skap1, Skap2, Skic3, Skic8, Skint8, Slain2, Slbp, Slc10a1, Slc10a2, Slc10a6, Slc11a1, Slc11a2, Slc12a3, Slc13a5, Slc15a2, Slc15a3, Slc16a1,
Slc16a11, Slc16a14, Slc16a3, Slc16a4, Slc16a5, Slc17a1, Slc17a4, Slc17a6, Slc17a9, Slc18a1, Slc18b1, Slc19a3, Slc1a2, Slc20a1, Slc22a15, Slc22a16, Slc22a17, Slc22a20, Slc22a22, Slc22a26, Slc22a5, Slc22a7, Slc23a1, Slc23a3, Slc24a5,
Slc25a1, Slc25a11, Slc25a12, Slc25a16, Slc25a2, Slc25a20, Slc25a21, Slc25a22, Slc25a25, Slc25a30, Slc25a36, Slc25a39, Slc25a4, Slc25a40, Slc25a47, Slc26a2, Slc26a3, Slc26a6, Slc26a7, Slc26a8, Slc26a9, Slc27a1, Slc27a2, Slc27a3, Slc27a4,
Slc27a5, Slc29a1, Slc29a3, Slc29a4, Slc2a3, Slc2a7, Slc2a9, Slc30a3, Slc30a6, Slc30a7, Slc30a9, Slc35a2, Slc35a3, Slc35a5, Slc35b1, Slc35b4, Slc35e2, Slc35f3, Slc35f6, Slc35g2, Slc35h1, Slc36a3, Slc37a2, Slc38a1, Slc38a10,
Slc38a3, Slc38a6, Slc38a7, Slc38a8, Slc39a10, Slc39a11, Slc39a13, Slc39a14, Slc39a6, Slc39a8, Slc41a2, Slc44a1, Slc44a5, Slc45a3, Slc45a4, Slc46a1, Slc46a3, Slc47a1, Slc47a2, Slc4a1, Slc4a10, Slc4a1ap, Slc4a2, Slc4a3, Slc4a5,
Slc4a7, Slc4a8, Slc4a9, Slc5a12, Slc5a2, Slc5a3, Slc5a8, Slc60a1, Slc66a2, Slc6a19, Slc6a2, Slc6a21, Slc6a5, Slc71a2, Slc72a1, Slc75a1, Slc7a12, Slc7a15, Slc7a5, Slc7a6, Slc7a8, Slc7a9, Slc8b1, Slc9a3, Slc9a8,
Slco1a4, Slco1a6, Slco1a7, Slco1b2, Slco1c1, Slco2a1, Slco3a1, Slf1, Slfn4, Slfn5, Slfnl1, Slit2, Slmap, Sln, Slpi, Slurp1, Slx4, Slx4ip, Smad2, Smad3, Smad4, Smap1, Smarca4, Smarca5, Smarcad1,
Smarcal1, Smarcb1, Smarcc1, Smarcd2, Smarcd3, Smc1a, Smc1b, Smc3, Smc4, Smc5, Smchd1, Smcp, Smcr8, Smdt1, Smg1, Smg5, Smg7, Smg9, Smim1, Smim12, Smim14, Smim15, Smim17, Smim18, Smim20,
Smim23, Smim40, Smn1, Smox, Smpd2, Smpd4, Smpdl3b, Sms, Smtn, Smtnl1, Smtnl2, Smu1, Smyd1, Smyd2, Smyd3, Smyd4, Smyd5, Snap29, Snap91, Snapc3, Snapc4, Snapc5, Snapin, Sncaip, Sncb,
Snd1, Sned1, Snhg16, Snrk, Snrnp200, Snrnp40, Snrpa, Snrpb2, Snrpd2, Snrpn, Snta1, Sntg2, Snupn, Snurf, Snx1, Snx10, Snx11, Snx14, Snx21, Snx25, Snx27, Snx29, Snx30, Snx5, Snx7,
Snx8, Snx9, Soat1, Soat2, Sobp, Socs6, Sod1, Sofu1, Son, Sorbs2, Sos2, Sowahb, Sox21, Sox5, Sox6, Sp100, Sp110, Sp140, Sp140l1, Sp140l2, Sp2, Sp3, Sp6, Spaca4, Spaca6,
Spaca7, Spaca7b, Spag1, Spag16, Spag5, Spag8, Spag9, Spam1, Spanxn4, Spata1, Spata13, Spata17, Spata25, Spata2l, Spata3, Spata31d1e, Spata31e2, Spata31f1a, Spata33, Spata6l, Spata7, Spats2l, Spc25, Spdef, Spdl1,
Spdya, Spdye4a, Specc1, Spef2, Speg, Spem2, Spg11, Spg21, Spg7, Sphk1, Spi1, Spice1, Spink10, Spink14, Spmip10, Spmip11, Spmip6, Spmip7, Spmip8, Spn, Spns1, Spns2, Spo11, Spock1, Spock2,
Spock3, Spon1, Spon2, Spop, Spopfm1, Sppl2a, Sppl2c, Sppl3, Spred3, Sprn, Sprr3, Sprtn, Spsb1, Sptan1, Sptb, Sptbn1, Sptbn4, Sptlc2, Sqle, Sqor, Sra1, Srcap, Srcin1, Srd5a3, Srebf1,
Srek1ip1, Srgap2, Srgap3, Sri, Srl, Srp19, Srp9, Srpk2, Srpra, Srprb, Srrm1, Srrm2, Srrm3, Srrm4, Srrt, Srsf11, Srsf3, Ss18, Ssb, Ssbp2, Ssbp3, Ssc4d, Ssh1, Ssh3, Ssmem1,
Sspn, Ssr1, Ssr2, Ssrp1, Ssu2, Ssx2ip, St3gal1, St3gal2, St3gal6, St6gal1, St6galnac2, St6galnac3, St6galnac6, St7, St7l, St8sia6, Stab1, Stab2, Stac3, Stag1, Stag3, Stam, Stambp, Stard10, Stard13,
Stard3nl, Stard6, Stard7, Stat3, Stat5a, Stat5b, Stat6, Stau1, Stau2, Steap3, Steap4, Stil, Stim2, Stimate, Stk11, Stk16, Stk17b, Stk31, Stk32a, Stk38, Stk39, Stk4, Stk40, Stmn2, Stmn3,
Stmnd1, Stoml3, Ston2, Stox1, Stox2, Stpg4, Stra6, Stra6l, Stra8, Strap, Strbp, Strip1, Strn4, Stt3a, Stx11, Stx18, Stx4a, Stx5a, Stx7, Stx8, Stxbp2, Stxbp3, Stxbp4, Stxbp5, Stxbp5l,
Styk1, Sucla2, Suclg1, Suco, Sufu, Sugct, Sugp2, Sulf1, Sulf2, Sult2b1, Sult3a1, Sult3a2, Sult6b1, Sult6b2, Sumf2, Sumo1, Sumo3, Sun1, Sun3, Supt4a, Supt6, Supt7l, Supv3l1, Surf6, Susd1,
Susd4, Suz12, Svil, Svop, Svopl, Swi5, Swt1, Sycp2l, Syf2, Sympk, Syn2, Syn3, Syndig1, Syne2, Syne3, Syngr1, Synj2, Synj2bp, Synpo2l, Synpr, Synrg, Sypl1, Syt1, Syt15, Syt17,
Syt4, Syt8, Syt9, Sytl2, Szt2, Taar2, Taar3, Taar6, Taar8b, Tac2, Tacc1, Tacc2, Tacc3, Tacr1, Tada2a, Tada2b, Taf12, Taf1c, Taf3, Taf6, Taf7l2, Taf9, Tafa1, Tafa4, Tal1,
Tamm41, Tanc1, Tango2, Tank, Taok1, Taok2, Tap1, Tap2, Tapbp, Tapbpl, Tarbp2, Tardbp, Tarm1, Tars1, Tars2, Tas2r107, Tas2r113, Tas2r116, Tas2r117, Tas2r122, Tas2r129, Tas2r137, Tasp1, Tatdn2, Tatdn3,
Tax1bp3, Tbc1d1, Tbc1d10a, Tbc1d10b, Tbc1d13, Tbc1d14, Tbc1d17, Tbc1d20, Tbc1d22a, Tbc1d5, Tbc1d8b, Tbc1d9, Tbc1d9b, Tbcd, Tbce, Tbck, Tbk1, Tbp, Tbpl1, Tbr1, Tbrg4, Tbx10, Tbx19, Tbx2, Tbx3,
Tcaf3, Tcam1, Tcea2, Tcf12, Tcf21, Tcf24, Tcf25, Tcf3, Tcf4, Tcfl5, Tchh, Tchhl1, Tchp, Tcirg1, Tcl1, Tcl1b5, Tcn2, Tcof1, Tcp1, Tcp11, Tcp11l1, Tcp11l2, Tctn1, Tdg, Tdo2,
Tdp1, Tdpoz2, Tdrd3, Tdrd5, Tdrd6, Tdrd7, Tdrp, Tead2, Tecrl, Tedc1, Tedc2, Tef, Tekt1, Telo2, Tenm2, Tenm3, Tent5d, Terb1, Terf1, Terf2, Tesc, Tescl, Tesk2, Tet1, Tet2,
Tex10, Tex13c2, Tex14, Tex15, Tex2, Tex26, Tex29, Tex46, Tex52, Tex54, Tex55, Tex9, Tfam, Tfap2b, Tfap2d, Tfdp1, Tfdp2, Tfeb, Tfec, Tff3, Tfg, Tfpi, Tfr2, Tfrc, Tg,
Tgfbr1, Tgfbr3, Tgfbr3l, Tgfbrap1, Tgif1, Tgif2, Tgm4, Tgm5, Tgm6, Tgs1, Tgtp1, Tgtp2, Thada, Thap1, Thap12, Thap3, Thap4, Thap7, Thbs1, Thbs3, Them4, Them7, Themis, Themis2, Thg1l,
Thnsl2, Thoc2, Thpo, Thrap3, Thrsp, Thsd7a, Thtpa, Thumpd3, Tia1, Tial1, Tiam1, Ticam2, Tigit, Timd2, Timd5, Timeless, Timm17a, Timm22, Timm44, Timm50, Timm8a1, Tiprl, Tjp1, Tjp3, Tk2,
Tlcd1, Tlcd3a, Tlcd4, Tldc2, Tle1, Tle3, Tle6, Tlk1, Tlk2, Tll2, Tln1, Tln2, Tlr3, Tlr4, Tlr7, Tlx3, Tm2d3, Tm6sf2, Tm9sf4, Tma16, Tma7, Tmbim1, Tmbim4, Tmc1, Tmc2,
Tmc3, Tmc4, Tmc6, Tmcc1, Tmco6, Tmed6, Tmed8, Tmem106c, Tmem114, Tmem119, Tmem120b, Tmem121b, Tmem128, Tmem129, Tmem131l, Tmem132c, Tmem132d, Tmem150b, Tmem151a, Tmem151b, Tmem161a, Tmem163, Tmem165, Tmem17, Tmem174,
Tmem175, Tmem177, Tmem184a, Tmem184b, Tmem190, Tmem192, Tmem200b, Tmem201, Tmem208, Tmem212, Tmem214, Tmem216, Tmem219, Tmem222, Tmem223, Tmem229b, Tmem237, Tmem240, Tmem248, Tmem258, Tmem265, Tmem268, Tmem35b, Tmem39a, Tmem41b,
Tmem42, Tmem43, Tmem44, Tmem52, Tmem54, Tmem59l, Tmem63a, Tmem63b, Tmem68, Tmem71, Tmem81, Tmem86a, Tmem87a, Tmem87b, Tmem91, Tmem94, Tmem98, Tmigd3, Tmod1, Tmod2, Tmpo, Tmprss11a, Tmprss11d, Tmprss11e, Tmprss11f,
Tmprss11g, Tmprss12, Tmprss5, Tmsb10, Tmsb15l, Tmt1a3, Tmt1b, Tmtc2, Tmtc4, Tmub1, Tmx1, Tmx3, Tnf, Tnfaip6, Tnfrsf11a, Tnfrsf19, Tnfrsf1a, Tnfrsf4, Tnfrsf8, Tnfrsf9, Tnfsf10, Tnfsf8, Tnik, Tnip1, Tnk2,
Tnks2, Tnnt1, Tnnt2, Tnp2, Tnpo1, Tnpo3, Tnrc6b, Tnrc6c, Tns1, Tns3, Tns4, Tnxb, Tob2, Tomm22, Tomm34, Tomm40, Tomt, Top1, Top2a, Top2b, Top3a, Top3b, Topbp1, Tor1aip1, Tor3a,
Tox, Tox2, Tox4, Tp63, Tpbgl, Tpcn1, Tpd52l2, Tpgs1, Tph1, Tpi1, Tpm2, Tpm3, Tpr, Tpra1, Tprg1, Tprg1l, Tpst1, Tpst2, Tpx2, Tra2b, Trabd, Trac, Tradd, Traf1, Traf3,
Traf3ip2, Traf3ip3, Traf6, Traf7, Trafd1, Traip, Traj11, Traj12, Traj17, Traj2, Traj25, Traj26, Traj27, Traj29, Traj3, Traj37, Traj49, Traj56, Traj59, Traj6, Traj7, Trak2, Trap1, Trappc11, Trappc14,
Trappc3, Trappc5, Trappc9, Trarg1, Trav19, Trav21-dv12, Trav6-2, Trav6d-3, Trav7-1, Trbj1-1, Trbj1-2, Trbj1-3, Trbj1-5, Trbj1-6, Trbj1-7, Trbv13-2, Trbv14, Trbv17, Trbv2, Trbv21, Trbv3, Trbv31, Trdc, Trdv1, Trdv2-2,
Treml4, Trex1, Trgc1, Trgc4, Trgj2, Trgv3, Trhr, Trib3, Trim2, Trim24, Trim27, Trim28, Trim3, Trim30b, Trim30c, Trim31, Trim37, Trim39, Trim40, Trim41, Trim45, Trim47, Trim54, Trim55, Trim6,
Trim62, Trim65, Trim66, Trim68, Trim7, Trim72, Trim75, Trip11, Trip12, Triqk, Trir, Trmt1, Trmt10b, Trmt13, Trmt1l, Trmt6, Trmt61a, Trmu, Trnp1, Trp53bp1, Trp53i11, Trp53i13, Trp53inp1, Trp53rkb, Trp53tg5,
Trp73, Trpc1, Trpc2, Trpc4ap, Trpm1, Trpm2, Trpm3, Trpm5, Trpm7, Trpm8, Trps1, Trpv1, Trpv2, Trpv3, Trpv4, Trrap, Trub1, Trub2, Tsc1, Tsc22d1, Tsc22d2, Tsen34, Tsfm, Tsg101, Tsga10,
Tsga10ip, Tsga13, Tshb, Tshz2, Tsn, Tspan15, Tspan18, Tspan2, Tspan32, Tspan4, Tspan5, Tspan9, Tsr1, Tssk2, Tssk4, Tssk6, Tstd1, Tstd2, Tstd3, Ttbk2, Ttc13, Ttc14, Ttc16, Ttc17, Ttc19,
Ttc21b, Ttc23l, Ttc24, Ttc29, Ttc36, Ttc39c, Ttc39d, Ttc4, Ttc6, Ttc9b, Ttf2, Tti1, Tti2, Ttl, Ttll10, Ttll11, Ttll12, Ttll4, Ttll5, Ttll6, Ttll7, Ttll8, Ttn, Ttyh1, Ttyh3,
Tuba1a, Tuba4a, Tubb3, Tubb6, Tubg2, Tubgcp3, Tubgcp4, Tuft1, Tulp2, Tulp3, Tulp4, Tut4, Tvp23b, Twf1, Txn2, Txndc11, Txndc15, Txndc16, Txnl4a, Txnl4b, Txnrd2, Tyr, Tyrp1, Tyw3, Tyw5,
U2surp, Uap1, Uap1l1, Uba1, Uba2, Uba7, Ubac1, Ubap1, Ubap1l, Ubap2l, Ubash3b, Ube2d3, Ube2e1, Ube2e2, Ube2i, Ube2j1, Ube2l6, Ube2o, Ube2ql1, Ube2r2, Ube2u, Ube2w, Ube3a, Ube4a, Ubiad1,
Ubl3, Ubl4b, Ublcp1, Ubn2, Ubqln4, Ubr1, Ubr3, Ubr4, Ubtd1, Ubxn11, Ubxn2b, Ubxn6, Uchl5, Uckl1, Ucma, Ucp1, Uevld, Ufd1, Ufl1, Ufm1, Ufsp2, Ugcg, Ugdh, Uggt1, Uggt2,
Ugp2, Ugt2a2, Ugt2b35, Ugt3a1, Uhrf1, Uhrf2, Uimc1, Ulbp1, Ulk4, Umad1, Unc119, Unc119b, Unc13a, Unc13b, Unc13d, Unc45a, Unc45b, Unc50, Unc79, Unc93b1, Ung, Unk, Unkl, Upb1, Upf2,
Upk1b, Upp2, Uqcc6, Uqcrb, Uqcrc1, Uqcrc2, Uqcrh, Urah, Urb1, Urm1, Urod, Uros, Usb1, Use1, Usf1, Ush2a, Ushbp1, Usp1, Usp10, Usp13, Usp14, Usp16, Usp18, Usp19, Usp2,
Usp20, Usp21, Usp22, Usp3, Usp30, Usp32, Usp33, Usp34, Usp35, Usp37, Usp38, Usp39, Usp4, Usp40, Usp44, Usp45, Usp48, Usp49, Usp5, Usp50, Usp53, Usp54, Usp6nl, Usp8, Utp25,
Utp4, Utp6, Utrn, Uvrag, Uxs1, Vac14, Vamp9, Vars1, Vars2, Vat1l, Vav1, Vcam1, Vcf1, Vcp, Vdac1, Vdac2, Vegfa, Vezf1, Vgll4, Vil1, Vill, Vim, Vipas39, Vipr2, Vkorc1l1,
Vldlr, Vma22, Vmn1r11, Vmn1r15, Vmn1r170, Vmn1r175, Vmn1r191, Vmn1r196, Vmn1r197, Vmn1r199, Vmn1r200, Vmn1r203, Vmn1r210, Vmn1r211, Vmn1r214, Vmn1r215, Vmn1r218, Vmn1r228, Vmn1r234, Vmn1r236, Vmn1r24, Vmn1r31, Vmn1r35, Vmn1r38, Vmn1r4,
Vmn1r42, Vmn1r50, Vmn1r54, Vmn1r61, Vmn1r67, Vmn1r70, Vmn1r71, Vmn1r85, Vmn1r88, Vmn2r109, Vmn2r18, Vmn2r3, Vmn2r53, Vmn2r57, Vmn2r6, Vmn2r66, Vmn2r79, Vmn2r84, Vmn2r86, Vmn2r87, Vmo1, Vmp1, Vps13c, Vps13d, Vps33a,
Vps33b, Vps35l, Vps36, Vps39, Vps45, Vps4a, Vps4b, Vps50, Vps52, Vps53, Vps54, Vps9d1, Vrk2, Vsig10, Vsir, Vta1, Vti1b, Vtn, Vwa2, Vwa3b, Vwa5a, Vwa5b1, Vwa7, Vwc2, Vwce,
Vwf, Wac, Wap, Wapl, Wasf2, Washc3, Wasl, Wdfy1, Wdfy3, Wdhd1, Wdpcp, Wdr12, Wdr17, Wdr26, Wdr3, Wdr31, Wdr37, Wdr4, Wdr43, Wdr46, Wdr47, Wdr54, Wdr62, Wdr64, Wdr73,
Wdr75, Wdr76, Wdr81, Wdr83, Wdr86, Wdr90, Wdr91, Wee2, Wfdc10, Wfdc11, Wfdc2, Wfdc9, Wfikkn1, Wfikkn2, Whrn, Wif1, Wipf1, Wipf3, Wnk1, Wnk2, Wnk4, Wnt3, Wnt4, Wsb1, Wsb2,
Wscd1, Wscd2, Wtap, Wtip, Wwc1, Wwox, Wwp2, Xpnpep2, Xpo4, Xpo6, Xpo7, Xpr1, Xrcc2, Xrcc3, Xrcc5, Xrcc6, Xrn2, Xxylt1, Xylb, Yars1, Ybey, Ydjc, Yes1, Yipf1, Yipf3,
Yipf7, Yjefn3, Ylpm1, Yme1l1, Ypel1, Ypel4, Yrdc, Ythdc1, Ythdf2, Ywhaz, Yy2, Zar1l, Zbed6, Zbtb16, Zbtb2, Zbtb20, Zbtb25, Zbtb32, Zbtb38, Zbtb4, Zbtb42, Zbtb48, Zbtb49, Zc2hc1a, Zc2hc1b,
Zc3h11a, Zc3h11d, Zc3h12a, Zc3h12b, Zc3h13, Zc3h15, Zc3h18, Zc3h3, Zc3h7a, Zc3h7b, Zc3hav1, Zc3hc1, Zcchc17, Zcchc2, Zcchc24, Zcchc4, Zcchc7, Zcchc8, Zcrb1, Zcwpw1, Zdhhc1, Zdhhc11, Zdhhc18, Zdhhc2, Zdhhc22,
Zdhhc3, Zdhhc4, Zdhhc7, Zdhhc8, Zdhhc9, Zeb1, Zeb2, Zer1, Zfand1, Zfand4, Zfc3h1, Zfhx2, Zfp1, Zfp1003, Zfp106, Zfp111, Zfp12, Zfp128, Zfp13, Zfp141, Zfp142, Zfp146, Zfp148, Zfp169, Zfp184,
Zfp2, Zfp212, Zfp236, Zfp239, Zfp24, Zfp248, Zfp266, Zfp27, Zfp276, Zfp280b, Zfp280d, Zfp286, Zfp318, Zfp335, Zfp346, Zfp35, Zfp352, Zfp354b, Zfp362, Zfp366, Zfp382, Zfp384, Zfp385a, Zfp385c, Zfp41,
Zfp410, Zfp422, Zfp423, Zfp426, Zfp442, Zfp444, Zfp446, Zfp451, Zfp46, Zfp462, Zfp474, Zfp488, Zfp503, Zfp512b, Zfp526, Zfp53, Zfp532, Zfp541, Zfp551, Zfp563, Zfp568, Zfp57, Zfp579, Zfp583, Zfp595,
Zfp597, Zfp598, Zfp599, Zfp600, Zfp605, Zfp609, Zfp617, Zfp62, Zfp623, Zfp628, Zfp629, Zfp637, Zfp638, Zfp639, Zfp644, Zfp647, Zfp652, Zfp654, Zfp672, Zfp68, Zfp687, Zfp69, Zfp696, Zfp706, Zfp707,
Zfp708, Zfp729a, Zfp74, Zfp740, Zfp747l1, Zfp750, Zfp759, Zfp764, Zfp770, Zfp777, Zfp781a, Zfp784, Zfp788, Zfp804b, Zfp81, Zfp827, Zfp850, Zfp87, Zfp872, Zfp874b, Zfp879, Zfp882, Zfp90, Zfp930, Zfp933,
Zfp938, Zfp943, Zfp949, Zfp958, Zfp982, Zfp983, Zfp984, Zfp988, Zfp990, Zfp992, Zfr, Zfyve1, Zfyve16, Zfyve19, Zfyve27, Zfyve9, Zhx3, Zic1, Zkscan1, Zkscan16, Zkscan17, Zkscan3, Zkscan5, Zkscan7, Zmat4,
Zmiz2, Zmpste24, Zmym1, Zmym3, Zmym4, Zmym6, Zmynd10, Zmynd12, Zmynd19, Zmynd8, Znhit6, Znrf1, Zp3, Zpbp, Zpbp2, Zpr1, Zrsr2-ps1, Zscan10, Zscan2, Zscan22, Zscan29, Zswim8, Zwilch, Zwint, Zxdc,
Zzef1, Zzz3

Transcription factor: Dnmt3b (DNA methyltransferase 3B)
